Organism: Drosophila melanogaster
Source: Gene Ontology annotations
Aspect: molecular function
Evidence codes: IDA direct assay; IEA electronic annotation; ISS sequence or structural similarity

Genes annotated directly (4):
- AdipoR: enables, ISS PMID:23874700
- Lgr1: enables, IDA (has input Gpb5; has input Gpa2) PMID:15890769; IEA
- Lgr4: enables, ISS PMID:10908591
- rk (rickets): enables, IEA

Further genes annotated to more specific terms (2):
- AkhR
- InR

GO term: protein-hormone receptor activity
Combining with a protein hormone to initiate a change in cell activity.
Identifier: GO:0016500
Parent terms: is a signaling receptor activity
Child terms with annotated genes: insulin receptor activity (1); adipokinetic hormone receptor activity (1)
